Kinase: LATS2 (large tumor suppressor kinase 2)
Organism: Homo sapiens
Source: KEA3, prePPI library
Content: binding partners predicted by PrePPI

Interacting proteins (920):
AAK1, ABI1, ABL1, ABL2, ACVR1, ACVR1B, ACVR1C, ACVRL1, ADAM17, ADCY1, ADCY10, ADCY2, ADCY3, ADCY4, ADCY5, ADCY6, ADCY7, ADCY8, ADCY9, ADIPOR1, ADIPOR2, ADRB2, AFDN, AGRP, AJUBA,
AKT1, AKT1S1, AKT2, AKT3, ALDH18A1, ALMS1, AMER1, AMHR2, AMOT, AMOTL1, AMOTL2, ANAPC1, ANAPC5, APBB1, APBB2, APC, APCDD1, APP, APPL1, AR, ARAF, ARHGAP27, ARHGEF2, ARRB2, ASIP,
ATM, ATXN1, AURKA, AURKB, AURKC, AXIN1, AXIN2, AXL, BAG2, BAG3, BAG5, BAIAP2, BARD1, BARX1, BCAR1, BCAT1, BCL2, BCL6, BMP2, BMP4, BMP7, BMPR1B, BMPR2, BMX, BRAF,
BRCA1, BRD7, BRSK1, BRSK2, BTK, BTRC, BUB1, BUB1B, CABLES1, CABLES2, CALR, CAMK1, CAMK1D, CAMK1G, CAMK2A, CAMK2B, CAMK2D, CAMKK1, CAMKK2, CAMKV, CASK, CASP3, CAV1, CBLC, CBY1,
CCDC77, CCDC85C, CCDC88C, CCN2, CCNA1, CCNA2, CCNB1, CCND1, CCND2, CCND3, CCNE1, CCNE2, CCNF, CCNG1, CCNG2, CCNK, CCNT1, CCNY, CCP110, CD28, CD2AP, CDC25A, CDC25C, CDC34, CDC37,
CDC42BPA, CDC42BPB, CDC42BPG, CDC7, CDK1, CDK10, CDK11A, CDK11B, CDK13, CDK14, CDK15, CDK16, CDK17, CDK18, CDK2, CDK20, CDK3, CDK4, CDK5, CDK5R1, CDK5R2, CDK5RAP1, CDK6, CDK7, CDK8,
CDK9, CDKL1, CDKL2, CDKL3, CDKL5, CDKN1A, CDKN1B, CDKN2A, CDKN2B, CDKN2C, CDKN2D, CEP128, CEP131, CEP295, CEP72, CEP85, CEP89, CFTR, CGN, CHD8, CHEK1, CHEK2, CHUK, CILK1, CISH,
CIT, CITED1, CKS1B, CLK3, CLTC, CNKSR3, CNTROB, CPAP, CPVL, CREBBP, CRK, CRKL, CSNK1A1, CSNK1A1L, CSNK1D, CSNK1E, CSNK1G1, CSNK1G2, CSNK1G3, CSNK2A1, CSNK2A2, CSNK2A3, CSNK2B, CSPP1, CTNNB1,
CTNNBIP1, CTNND1, CUL1, CUL2, CUL3, CUL4A, CUL5, CUL7, CUZD1, CXCL8, CYLD, DAPK1, DAPK2, DAPK3, DBF4, DCAF1, DCAF7, DCLK1, DCLK2, DCLK3, DDR2, DENND5A, DEPTOR, DGKZ, DISC1,
DKK1, DKK2, DKK3, DKK4, DLC1, DLG1, DMPK, DNAJA3, DNM2, DOCK5, DRAXIN, DSTYK, DUSP1, DUSP16, DUSP3, DUSP6, DUSP7, DUSP8, DUSP9, DVL1, DVL2, DVL3, DYRK1A, DYRK1B, DYRK2,
DYRK3, E2F4, E2F6, ECPAS, EGFR, EIF2AK2, EIF2AK3, EIF2AK4, EIF4E, EIF4EBP1, EIF4ENIF1, ELAVL1, EMD, ENTR1, EP300, EPB41L5, EPHA1, EPHA2, ERBB2, ERBB3, ERBB4, ERC1, ERN1, ERN2, ERRFI1,
ESR1, ETS1, F3, FBXL16, FER, FES, FGF10, FGFR1, FGFR3, FGFR4, FLNA, FLT1, FN1, FOS, FOXL1, FOXO1, FRS2, FRZB, FUBP3, FYN, FZD7, FZD8, GAB1, GADD45A, GADD45B,
GADD45G, GARRE1, GAS2L1, GAS2L2, GAS7, GCG, GCGR, GFI1, GHR, GHRL, GHSR, GIGYF1, GLI3, GMIP, GNAQ, GNAS, GNB1, GNB2, GNB4, GNG10, GNG11, GNG12, GNG13, GNG2, GNG3,
GNG5, GNG7, GNG8, GOLGA4, GPR132, GPS2, GRB10, GRB14, GRB2, GRIP1, GRK1, GRK2, GRK4, GRK5, GRK6, GRK7, GSC, GSK3A, GSK3B, GSPT1, GTF2H1, GTPBP4, GUCY2D, H2BC21, HBP1,
HCK, HCLS1, HDAC1, HDAC2, HDAC4, HEPACAM, HERC5, HERPUD1, HEXIM1, HEXIM2, HGS, HHEX, HINFP, HIPK1, HIPK2, HIPK3, HIPK4, HMGXB4, HNF1A, HNF4A, HRAS, HSP90AA1, HSP90AB1, HSP90B1, HSPA4,
HSPA5, ID4, IFFO1, IGF1R, IKBKB, IKBKE, IKBKG, IL6ST, ILK, INHBA, INPP5D, INPPL1, INSR, INVS, IRAK1, IRAK2, IRAK3, IRS1, IRS2, ITGB3, ITK, JAK1, JAK2, JAK3, JCAD,
JMY, JUN, JUP, KALRN, KDM1A, KDM3A, KDM4B, KDR, KHDRBS1, KIAA1549, KIAA1671, KIT, KREMEN1, LANCL2, LATS1, LATS2, LAX1, LETM1, LHCGR, LIG4, LIMD1, LIMK1, LIMK2, LIN7C, LMNA,
LMTK1, LMTK2, LNX2, LONP1, LRP1, LRP5, LRRK1, LRRK2, LYN, LZTS2, MACF1, MAGI1, MAK, MAP2K1, MAP2K2, MAP2K3, MAP2K5, MAP2K6, MAP2K7, MAP3K1, MAP3K10, MAP3K11, MAP3K12, MAP3K13, MAP3K14,
MAP3K19, MAP3K2, MAP3K20, MAP3K21, MAP3K3, MAP3K4, MAP3K5, MAP3K6, MAP3K7, MAP3K8, MAP3K9, MAP4K1, MAP4K2, MAP4K3, MAP4K5, MAPK1, MAPK11, MAPK12, MAPK14, MAPK15, MAPK3, MAPK4, MAPK6, MAPK8IP1, MAPK8IP3,
MAPKAPK2, MAPKAPK5, MAPRE1, MAPRE3, MARK1, MARK2, MARK3, MARK4, MAST1, MAST2, MAST3, MAST4, MASTL, MATK, MCC, MDFI, MDM2, MED12, MEN1, MERTK, MESP1, MIA3, MINK1, MIPOL1, MITF,
MKNK1, MKNK2, MLLT1, MMS19, MNAT1, MOB1A, MOB1B, MOB3A, MOB3B, MOB3C, MOB4, MOS, MPDZ, MPHOSPH9, MYC, MYH9, MYLK, MYLK2, MYLK3, NBN, NCK2, NCKAP5L, NEDD4, NEDD9, NEK1,
NEK11, NEK2, NEK3, NEK4, NEK6, NEK7, NEK9, NF2, NFKB1, NFKBIA, NFKBID, NHERF1, NIM1K, NIN, NINL, NKX2-5, NLK, NME7, NOTCH1, NOTCH2, NPAT, NPM1, NPR1, NR2F2, NR4A1,
NRBP1, NUAK1, NUAK2, NUB1, NUP160, NUP62, OFD1, OXSR1, PAK1, PAK2, PAK3, PAK4, PAK5, PALS1, PAN3, PARD3, PARD3B, PARD6G, PARP1, PATJ, PBK, PCM1, PDCD4, PDCD6IP, PDGFRA,
PDGFRB, PDPK1, PDZD11, PEAK1, PHKG1, PHKG2, PHLDB2, PIAS4, PIK3R1, PIK3R3, PIK3R4, PIM1, PIM2, PIM3, PKD1, PKIA, PKIB, PKIG, PKMYT1, PKN1, PKN2, PKN3, PKP4, PLAGL1, PLEKHA1,
PLEKHA5, PLEKHA7, PLEKHG1, PLK1, PLK2, PLK3, PLK4, PLOD1, PLS3, PML, PNCK, PNMA2, POLE, POU5F1, PPARG, PPFIA1, PPFIBP1, PPM1A, PPP1CA, PPP1CB, PPP1CC, PPP1R12A, PPP1R13B, PPP1R9B, PPP2CA,
PPP2R1A, PPP2R2A, PPP3CA, PPP6C, PRAG1, PRKAA1, PRKAA2, PRKAB1, PRKACA, PRKACB, PRKACG, PRKAG2, PRKAR1A, PRKAR1B, PRKAR2A, PRKAR2B, PRKCA, PRKCB, PRKCD, PRKCE, PRKCG, PRKCH, PRKCI, PRKCQ, PRKCZ,
PRKD1, PRKD2, PRKD3, PRKDC, PRKG1, PRKG2, PRKX, PROP1, PRP4K, PSEN1, PSKH1, PSKH2, PSMD1, PSMD10, PSMD4, PTEN, PTK2, PTK2B, PTK6, PTPN1, PTPN11, PTPN13, PTPN14, PTPRC, PTPRF,
PXK, PXN, PYGO2, RAC1, RAD23B, RAD50, RADIL, RAF1, RARA, RARG, RASA1, RASAL2, RASSF1, RB1, RBL1, RBM15, RCC1, RCN2, RELA, REN, RGS3, RHOA, RHOB, RHOU, RIPK1,
RIPK2, RIPK3, ROCK1, ROCK2, ROR1, ROR2, RPS6, RPS6KA1, RPS6KA2, RPS6KA3, RPS6KA4, RPS6KA6, RPS6KB1, RPS6KB2, RPS6KC1, RPS6KL1, RXRA, RYK, S100A9, SAV1, SBK1, SBK2, SCRIB, SCYL1, SCYL2,
SDC1, SEC16A, SESN2, SFN, SFRP1, SFRP2, SGK1, SGK3, SH2B2, SH3BP5, SHC1, SIAH2, SIK1, SIK2, SIK3, SIN3A, SIPA1L1, SIPA1L2, SIPA1L3, SIRT1, SIX3, SKP1, SKP2, SLA2, SLK,
SMAD3, SMAD6, SMAD7, SMARCA4, SMC3, SMURF1, SNAI1, SNRK, SNX6, SOCS1, SOCS2, SOCS3, SOCS4, SOCS5, SOCS6, SOCS7, SORBS1, SOX17, SOX2, SOX4, SOX7, SPEG, SPICE1, SPRED1, SPRED2,
SPRED3, SPRY1, SPRY2, SQSTM1, SRC, SRCIN1, SRF, SRMS, SSX2IP, STAT1, STAT3, STAT5A, STAT5B, STAT6, STK11, STK17B, STK24, STK25, STK3, STK31, STK32A, STK32B, STK32C, STK35, STK36,
STK38, STK38L, STK4, STK40, STKLD1, STRADA, STRADB, STXBP4, STYK1, SUMO1, SYK, TAB2, TAFAZZIN, TANC2, TAOK1, TAOK2, TAOK3, TAX1BP3, TBCK, TBK1, TBKBP1, TBL1X, TCF3, TCF7L1, TCF7L2,
TCHP, TEAD1, TEAD2, TEAD3, TEAD4, TEC, TERF1, TERF2, TESK1, TESK2, TFAP4, TGFB1I1, TGFBR1, TGFBR2, THRA, THY1, TIE1, TJP1, TJP2, TLE1, TNIK, TNK1, TNK2, TNRC6B, TP53,
TP53BP2, TP73, TPR, TRAF2, TRAF4, TRAF6, TRH, TRIB1, TRIB2, TRIB3, TRIM27, TRIM28, TRIM37, TRIO, TSC2, TSSK1B, TSSK2, TSSK3, TSSK4, TSSK6, TTBK1, TTBK2, TTK, TUBB2A, TUBB6,
UBASH3B, UBC, UBD, UBE2E1, UHMK1, ULK1, ULK2, ULK3, ULK4, USP54, USP9X, UTRN, VARS1, VAV1, VAV2, VAV3, VCP, VDR, VRK3, WEE1, WEE2, WNK2, WNT11, WNT2B, WNT3A,
WNT4, WNT5A, WNT5B, WTIP, WWC1, WWC2, WWC3, WWOX, WWP2, WWTR1, YAP1, YES1, YWHAB, YWHAE, YWHAG, YWHAH, YWHAQ, YWHAZ, ZEB2, ZRANB1
